MISP (Homo sapiens): relations recorded in MSigDB transcription factor motif sets

MISP has its expression controlled by FOXO4; HNF4A; LEF1; PAX2; SP1.